Gene list: vacuole (GO:0005773)
Species: Caenorhabditis elegans
Database: WormEnrichr library GO Cellular Component GeneRIF
Set type: genes linked to the term through PubMed papers that mention both

Genes (11):
dpy-23, vps-33.1, vps-33.2, tbc-2, rab-10, apa-2, exoc-7, exoc-8, rab-5, rab-7, vps-41
